Organism: Mus musculus
Source: miEAA, GO Annotations indirect mature

microRNAs (1):
- mmu-miR-127-3p

microRNA set: antibody-dependent cellular cytotoxicity (GO:0001788)
